Organism: Sus scrofa
Source: Gene Ontology annotations
Aspect: biological process
Evidence codes: IBA biological aspect of ancestor; IEA electronic annotation

Genes annotated directly (3):
- USP15 (ubiquitin specific peptidase 15): involved in, IBA; IEA
- SUPT16H: involved in, IBA; IEA
- GLYR1 (glyoxylate reductase 1 homolog): involved in, IBA; IEA

Genes annotated directly: involved in, IEA (9):
SSRP1, SUPT6H, EPOP, HIRA, SUPT4H1, BRD2, ASF1A, SART3, BRD3

GO term: transcription elongation-coupled chromatin remodeling
A chromatin remodeling process that reestablishes the chromatin structure following the passage of RNA polymerase II during transcription elongation, thus preventing cryptic transcription initiation.
Identifier: GO:0140673
Synonyms: co-transcriptional chromatin reassembly; euchromatin maintenance during transcription elongation; maintenance of chromatin integrity during transcription elongation by RNAPII; maintenance of transcriptionally active chromatin during transcription elongation; transcription elongation coupled chromatin remodeling; transcriptional elongation-coupled chromatin remodeling
Parent terms: is a chromatin remodeling; part of transcription elongation by RNA polymerase II
